# PD139706

Organism: Homo sapiens
Source: Probes & Drugs

Targets (5):
- F13A1 (coagulation factor XIII A chain): covalent; biochemical pActivity 6.74
- TGM1 (transglutaminase 1): biochemical pActivity 5.47
- TGM2 (transglutaminase 2): covalent; biochemical pActivity 6.11; cellular pActivity 6.11
- TGM3 (transglutaminase 3): covalent
- TGM6 (transglutaminase 6): covalent; biochemical pActivity 6.08
